Organism: Homo sapiens
Source: Enrichr library Elsevier Pathway Collection
Set type: genes taking part in a curated pathway
Resource: http://www.transgene.ru/disease-pathways/

Genes (50):
AKT1 BRAF CCND1 CDK4 CDK6 CDKN1A CDKN2A EGF EGFR ELK1 EPAS1 ERBB2 ETS1 FGF2 FGFR1 FGFR2 FKBP1A GRB2 GSK3B HGF HIF1A IDH1 IDH2 IGF1 IGF1R
ITPR1 MAP2K1 MAP2K2 MAPK1 MAPK3 MDM2 MET MTOR MYC NF2 PDGFA PDGFB PDGFRA PDGFRB PDPK1 PLCG1 PTEN RAF1 RB1 SHC1 SOS1 STAT1 STAT3 TGFA TP53

Set: Glioblastoma, Secondary
